IRF4 MYELOMA INDUCED ALL
Homo sapiens, SignatureDB (Staudt laboratory)

Genes (305):
- ABHD10
- ACP1
- ACSS2
- ADAM9
- AGPAT2
- AHCY
- AIMP1
- PALM2AKAP2
- ALDH1L2
- ALDOC
- AMPD1
- ANKRD37
- ANKZF1
- APOBEC3B
- APOBEC3D
- APOBEC3H
- ASB13
- ATF3
- ATF4
- ATP5F1D
- ATP6V1E2
- ATRX
- AURKA
- AVL9
- AVPI1
- AXIN1
- B3GNT1
- BCKDHA
- BCL2
- BCL2L2
- BHLHA15
- BMI1
- BMP6
- BNIP2
- BSPRY
- C11orf24
- C12orf57
- C14orf93
- GID4
- CYSTM1
- HILPDA
- ARHGEF39
- CALCOCO2
- CANX
- CASP3
- CAV1
- CCDC134
- CCDC74A
- CCL3
- CCNC
- CCPG1
- CD38
- ADGRE5
- CDK6
- CDKN1B
- CDT1
- CEBPZ
- CENPF
- CFLAR
- CHRAC1
- CMTM8
- CNOT6
- CTH
- CTR9
- CYCS
- CYP51A1
- DDHD2
- DDIT3
- DDR2
- DENND2C
- DEPDC1
- DIXDC1
- DNAJB5
- DNAJB9
- DNAJC10
- DUSP5
- E2F5
- AGO2
- EIF2S2
- EIF3E
- EIF4A2
- ELL2
- ELN
- ERLIN1
- F12
- FADS1
- UBALD2
- ENTREP3
- MCRIP2
- FAR1
- FBXO16
- FDFT1
- FHL1
- FKBP11
- FRG2C
- FRMD6
- FYN
- FZD2
- FZD7
- GAA
- GARS1
- GART
- GFOD1
- GFPT1
- GLDC
- GLS
- GNG10
- GNG7
- GNPDA1
- GOLGA7
- GPT2
- GRB14
- GRPEL2
- GRSF1
- GTF2IRD1
- GTF3C2
- HADHA
- HDAC5
- HIVEP2
- HK2
- HMBS
- HMGB1
- HMGCR
- HMGCS1
- HMMR
- HSP90AA1
- HSP90B1
- HSPB1
- HVCN1
- IDH1
- IDI1
- IFI16
- IFNAR1
- INSIG1
- IRF4
- ISG20
- ITGA4
- ITGB7
- ITPKA
- ITPR2
- JUP
- KHNYN
- KIAA0930
- KLF2
- KLK1
- KRAS
- KTN1
- LDHA
- LDHAP3
- LDLR
- LDLRAP1
- LOC100287177
- LOC100506436
- LOC157562
- LOC389458
- LONP1
- MACROD2
- MALAT1
- MAN2A1
- MARS1
- MDC1
- ME2
- MEX3A
- MICB
- MKI67
- MMAB
- MMD
- MNAT1
- MOCOS
- MPP1
- MPZL1
- MVK
- MXI1
- MYB
- MYC
- NAMPT
- NAPSA
- NAPSB
- NDRG1
- NFIL3
- NR4A1
- NUP205
- OSBPL8
- P4HA1
- PABPC4
- PAICS
- PAIP2
- PAM
- PDCD10
- PDIA4
- PDK1
- PDK3
- PDS5A
- PELI3
- PFKFB4
- PGK1
- PHKA1
- PIM2
- PIP5K1B
- PLEKHA4
- PMS2P3
- PNP
- PPP1R2
- PPP2R5C
- PRDM1
- PRPF40A
- PRP4K
- PRR7
- PTPN22
- PTPN6
- RAB30
- RAB33A
- RAD21
- RIN2
- RNF122
- ROCK1
- RPL31
- RPL7AP31
- RPP30
- SAMD8
- SAV1
- MSMO1
- SC5D
- SCD
- SEC61A2
- SEC62
- SEPTIN11
- SEPTIN7
- SERF1A
- SERPINH1
- SETBP1
- SIRT3
- SKP2
- SLAMF7
- SLC12A4
- SLC25A37
- SLC2A1
- SLC31A1
- SLC37A4
- SLC38A2
- SLC3A2
- SMOC2
- SNRK
- SNX9
- SORT1
- SP3
- SPATS2
- SPICE1
- SQLE
- SREBF2
- SREK1IP1
- SRPK1
- SSR1
- ST3GAL1
- ST6GAL1
- STAG2
- STK38L
- STRBP
- STS
- STX18
- SUB1
- SUMO1
- TAF9B
- TAGLN2
- TBC1D14
- TCEA1
- TCERG1
- TCF20
- TCOF1
- TDG
- TERT
- TEX19
- TIMP2
- TM9SF4
- TMEFF1
- TMEM38A
- TMTC4
- TNFAIP3
- TNFRSF12A
- TNFRSF17
- TNFRSF8
- TNNT1
- TPR
- TRAM1
- TUBGCP3
- TUFT1
- TXNDC5
- UAP1
- UBE2B
- UBE2H
- UBE2J1
- UCK2
- UNG
- USP9X
- VDAC1
- VEGFA
- NSD2
- WWC3
- XPOT
- YARS1
- YES1
- ZC3H10
- ZFP36
- ZNF37A
- ZNF821
